G03382KH
Homo sapiens, Enrichr library GlyGen Glycosylated Proteins 2022

Set type: proteins carrying a glycan
Resource: https://www.glygen.org/

Genes (47):
LAMA4 ECM1 PTGDS UST THBS1 MMP1 LUM LTBP2 ASPN CANT1 TIMP1 FBLN5 PLAT HSPG2 POSTN COL6A3 KLK1 SELL AZGP1 LAMC1 AEBP1 LAIR1 COL12A1 PTPRC NAGA
LTF VWF CD59 JCHAIN EPO BGN CDH5 PPP6R3 ITIH4 CSN1S1 THSD4 PODXL KLK3 NID2 COL6A2 IGSF8 DCN OLFML3 CLU COL14A1 FN1 FMOD
